Organism: Homo sapiens
Source: Harmonizome dataset GO Biological Process Annotations 2025
Set type: biological process
Association: gene-biological process associations from curated gene annotations
Measurement: association by literature curation

Genes (1):
- ZFPM1 (zinc finger protein, FOG family member 1)

Set: negative regulation of mast cell differentiation
Any process that decreases the rate, frequency or extent of mast cell differentiation, the process in which a relatively unspecialized myeloid precursor cell acquires the specialized features of a mast cell. A mast cell is a cell that is found in almost all tissues containing numerous basophilic granules and capable of releasing large amounts of histamine and heparin upon activation. (Gene Ontology, GO_0060377)
Link: http://amigo.geneontology.org/amigo/term/GO:0060377
